Organism: Homo sapiens
Source: Enrichr library GO Biological Process 2026
Set type: genes annotated to a Gene Ontology biological process
Resource: http://www.geneontology.org/

Genes (31):
- ABHD17A (abhydrolase domain containing 17A, depalmitoylase)
- ADTRP (androgen dependent TFPI regulating protein)
- AJAP1 (adherens junctions associated protein 1)
- ALOX5 (arachidonate 5-lipoxygenase)
- APCS (amyloid P component, serum)
- APOE (apolipoprotein E)
- APOH (apolipoprotein H)
- CASK (calcium/calmodulin dependent serine protein kinase)
- CD109 (CD109 molecule)
- CLASP1 (cytoplasmic linker associated protein 1)
- CLASP2 (cytoplasmic linker associated protein 2)
- CRK (CRK proto-oncogene, adaptor protein)
- EDN1 (endothelin 1)
- EPPK1 (epiplakin 1)
- F2 (coagulation factor II, thrombin)
- FGF2 (fibroblast growth factor 2)
- FIGNL2 (fidgetin like 2)
- KNG1 (kininogen 1)
- MMRN1 (multimerin 1)
- MYOZ1 (myozenin 1)
- PF4 (platelet factor 4)
- PHLDB2 (pleckstrin homology like domain family B member 2)
- PROC (protein C, inactivator of coagulation factors Va and VIIIa)
- PTEN (phosphatase and tensin homolog)
- SERPINE1 (serpin family E member 1)
- SERPINE2 (serpin family E member 2)
- SLC12A2 (solute carrier family 12 member 2)
- TFPI (tissue factor pathway inhibitor)
- THBD (thrombomodulin)
- TNF (tumor necrosis factor)
- VTN (vitronectin)

Gene set: Negative Regulation of Wound Healing (GO:0061045)
